leiomyomatosis
Xenopus tropicalis, Alliance of Genome Resources disease annotations

A leiomyoma that is multiple and diffuse.

Identifier: DOID:5138
Synonyms: leiomyomatoses
Parent terms: is a leiomyoma
Evidence codes: IEA electronic annotation

Associated genes (2):
- fh (fumarate hydratase): implicated via orthology, IEA based on FH (Hsa), FUM1 (Sce)
- cd44 (CD44 molecule (IN blood group)): marker via orthology, IEA based on CD44 (Hsa)
